# NONHSAG041869

Organism: Homo sapiens
Source: miEAA, NPInter mature

microRNAs (2):
hsa-miR-382-5p, hsa-miR-665
